Organism: Canis lupus familiaris
Source: Gene Ontology annotations
Aspect: biological process
Evidence codes: IEA electronic annotation

Genes annotated directly (1):
- SERPINB13 (serpin family B member 13): involved in, IEA

GO term: negative regulation of keratinocyte apoptotic process
Any process that stops, prevents or reduces the frequency, rate or extent of keratinocyte apoptotic process.
Identifier: GO:1902173
Synonyms: down regulation of keratinocyte apoptotic process; down-regulation of keratinocyte apoptotic process; downregulation of keratinocyte apoptotic process
Parent terms: is a regulation of keratinocyte apoptotic process; is a negative regulation of epithelial cell apoptotic process
Regulates: negatively regulates keratinocyte apoptotic process
